citrate transmembrane transporter activity
Homo sapiens, Gene Ontology annotations

Enables the transfer of citrate, 2-hydroxy-1,2,3-propanetricarboxylate, from one side of a membrane to the other.

Identifier: GO:0015137
Parent terms: is a tricarboxylic acid transmembrane transporter activity
Child terms with annotated genes: citrate secondary active transmembrane transporter activity (1)
Aspect: molecular function
Evidence codes: IBA biological aspect of ancestor; IDA direct assay; IEA electronic annotation; IMP mutant phenotype; ISS sequence or structural similarity; TAS traceable author statement

Genes annotated directly (6):
- SLC13A5 (solute carrier family 13 member 5): enables, IDA (has target start location external side of plasma membrane; has target end location cytoplasmic side of plasma membrane) PMID:21264516; IDA (has target start location external side of plasma membrane; has target end location cytoplasmic side of plasma membrane) PMID:26176240; IMP PMID:30054523; TAS; 2 more
- SLC13A3 (solute carrier family 13 member 3): enables, ISS (has target start location external side of plasma membrane; has target end location cytoplasmic side of plasma membrane); IBA
- SFXN5 (sideroflexin 5): enables, IBA
- SLC13A2 (solute carrier family 13 member 2): enables, IDA PMID:38552027
- SLC25A1 (solute carrier family 25 member 1): enables, TAS PMID:8666394
- SLC35G1 (solute carrier family 35 member G1): enables, IDA (part of intestinal absorption; occurs in basolateral plasma membrane) PMID:39508819
